# MEF2B (myocyte enhancer factor 2B)

Organism: Homo sapiens
Source: ChEA3 tissue library, liver
Content: genes co-expressed with the factor in samples of this tissue

Co-expressed genes (300):
SF3A2, FBRSL1, TNK2, IGHG2, OSCAR, MLNR, MAP1S, CEBPB, SPI1, IGHJ3P, WAS, SH2B2, CLASRP, MIDN, REXO1, FMNL1, CA1, KLF2, MMP25, DCAF15, DOK3, PRRT4, MMP9, CEBPE, AZU1,
ELANE, NCF1, EGR4, DEFA1, DEFA1B, CH17-60O17.7, CTSG, PRTN3, OTUD1, OSM, LTF, MTCYBP22, LLNLF-173C4.2, C5AR1, FBXL14, IGHV3-72, DEFA3, GPR132, SLC38A9, SLC11A1, PGLYRP1, NCF1B, FBRS, ZNF865, HK3,
GMIP, ZNF628, SAMD1, MPO, IGHV3-7, OR2B11, ARHGAP4, RP11-1166P10.8, RP11-229P13.27, RETN, RP11-192H23.4, TAF1C, IGHV3-54, MAP3K10, DEFA4, ZDHHC8, TLNRD1, IGHJ4, CSF3R, DGKZ, LMTK1, IGHJ2P, CH17-224D4.2, IGHJ3, GPR84,
PRR14, C15orf40, NTNG2, SBNO2, PRAM1, IGHA2, ARRB2, MMP8, RP1-85D24.3, APOBR, MZB1, NLRP3, LILRB3, RAB44, RFX1, CEACAM4, BICRA, SCAF1, SIRT6, NCF1C, ELL, IL1R2, IRS2, F8A2, IGHV3-25,
IL1B, FAM157A, IGHV3-23, IGHJ5, BPI, IGHJ1, PLK3, CXXC1, TBC1D10B, XAB2, IGHV3-71, TEPSIN, CFAP144P2, SHKBP1, OGFR, FOSB, RELT, MED25, DHX34, SSBP4, TYK2, CCDC88B, TBKBP1, RGS19, MAP2K2,
TMEM259, MIIP, IGHV3OR16-9, JUND, AC010184.1, KLF16, FUT7, SAP25, FBXO46, ABHD16B, NELFA, NPEPL1, TAMALIN, GGA1, HSPA7, CACTIN, ZNF335, UBALD2, CAPN10, CD83, PKN1, ARAP1, ITGAX, FOLR3, ZYX,
CAPN15, SEMA6B, LILRB2, INPP5E, AP5Z1, IGLV3-6, UBALD1, CTB-14A14.1, ARHGDIA, ZNF316, B3GNT8, CSNK1G2, MED26, ZNF579, AGAP2, RIN3, EML3, KLF4, CTBP1, IGHV3-76, IER5, PPP1R12C, MBD3, IGHV5-51, SEMA4A,
PTOV1, IGHV3-41, DERL3, SLC26A11, DEDD2, DOT1L, FIZ1, IGHJ2, IGHV3-33, SGTA, AP5B1, GAK, IGHVII-1-1, IGHV3-35, PNPLA6, SLC15A3, ZNF296, ZBTB17, IGHA1, ABHD17A, NFAM1, FRAT1, BTBD2, ARHGEF1, TRMT1,
IGHV3OR16-16, JUN, BAG3, ERF, ARHGAP33, RNF44, TGFB1, CIC, CHTF18, BORCS8-MEF2B, GPR15, CCL3L3, MTA1, MAP2K7, HDAC10, IGHV1-2, CYBA, IGLV2-11, PRMT2IP, ITGAM, IGHG3, EIF3G, SLC12A9, RP11-497J7.1, IGLV8-61,
TRABD, ZNF787, SRRT, RGL4, AKNA, PLEKHO2, FRAT2, RP1-229K20.5, POU2AF1, IGLVI-56, IGHM, NR4A1, IGLV7-43, SART1, TNF, IGHV3-15, ATP13A1, ZNF358, CORO7, MEN1, LRCH4, IGLV3-21, IGHV2OR16-5, GMEB2, EGR1,
IGHV3-47, FCAR, ZFPM1, HBD, MICAL1, TRPM2, RAVER1, IGHV4-4, FER1L4, PCED1A, IGHV4-61, IGLV3-9, KMT5C, VASP, RP11-398A8.2, ZDHHC18, SLC43A2, RHOT2, BICD1P1, LOC440461, CLCN7, LTB4R, IGHV3-30, SNAPC4, TRAPPC14,
ADRA2C, MXD1, EHD1, IGLV10-54, MED15, RANBP3, TICAM1, PLEKHM2, GRK2, NBEAL2, TNFAIP3, DAZAP1, JAK3, SF1, CSK, ZC3H12A, ARFGAP1, DENND4B, RP11-644F5.17, YJU2B, IGHV3-60, FCHO1, NDOR1, POLRMT, MS4A3
